Organism: Caenorhabditis elegans
Source: Gene Ontology annotations
Aspect: cellular component
Evidence codes: IBA biological aspect of ancestor; IDA direct assay; ISS sequence or structural similarity

Genes annotated directly (11):
- gly-13 (Putative alpha-1,3-mannosyl-glycoprotein 2-beta-N-acetylglucosaminyltransferase): located in, ISS PMID:9867843
- rab-10 (Ras-related protein Rab-10): located in, IDA PMID:23100538
- gos-28 (Golgi SNAP receptor complex member 1): is active in, IBA
- ugtp-1 (UDP-galactose translocator 1): located in, IDA PMID:23840591
- tbc-8 (Rab GTPase-activating protein tbc-8): located in, IDA PMID:22654674
- gly-14 (Alpha-1,3-mannosyl-glycoprotein 2-beta-N-acetylglucosaminyltransferase): located in, ISS PMID:9867843
- hsp-16.11 (Heat shock protein Hsp-16.1/Hsp-16.11): located in, IDA PMID:22972192
- hsp-16.1 (Heat shock protein Hsp-16.1/Hsp-16.11): located in, IDA PMID:22972192
- gly-12 (Alpha-1,3-mannosyl-glycoprotein 2-beta-N-acetylglucosaminyltransferase): located in, ISS PMID:9867843
- hid-1 (Protein HID1): is active in, IBA | located in, IDA PMID:21250940
- vps-52 (Vacuolar protein sorting-associated protein 52 homolog): located in, IDA PMID:21613545

Further genes annotated to more specific terms (1):
- pst-2 (Adenosine 3'-phospho 5'-phosphosulfate transporter 2)

GO term: Golgi medial cisterna
The middle Golgi cisterna (or cisternae).
Identifier: GO:0005797
Synonyms: Golgi apparatus medial cisterna
Parent terms: is a Golgi cisterna
Child terms with annotated genes: Golgi medial cisterna membrane (1)
